Disease: otospondylomegaepiphyseal dysplasia, autosomal recessive
Species: Homo sapiens
Database: GenCC gene-disease validity submissions
Identifier: MONDO:0044206

Genes (2):
- COL2A1 (collagen type II alpha 1 chain): limited (autosomal dominant, Labcorp Genetics (formerly Invitae)) PMID:16189708 PMID:26626311; strong (autosomal recessive, Labcorp Genetics (formerly Invitae)) PMID:9915573 PMID:12968670
- COL11A2 (collagen type XI alpha 2 chain): moderate (autosomal recessive, Ambry Genetics); strong (autosomal recessive, Labcorp Genetics (formerly Invitae)) PMID:10581026 PMID:10677296; definitive (autosomal recessive, G2P) PMID:7859284 PMID:9188673
